Gene set: Late SARS-CoV-2 Infection Events R-HSA-9772573
Species: Homo sapiens
Database: Enrichr library Reactome 2022
Set type: genes taking part in a curated pathway
Resource: https://reactome.org/download-data

Genes (58):
- ZDHHC5 (zDHHC palmitoyltransferase 5)
- ST3GAL1 (ST3 beta-galactoside alpha-2,3-sialyltransferase 1)
- HOXC13 (homeobox C13)
- GOLGA7 (golgin A7)
- ST6GAL1 (ST6 beta-galactoside alpha-2,6-sialyltransferase 1)
- GALNT1 (polypeptide N-acetylgalactosaminyltransferase 1)
- ZDHHC8 (zDHHC palmitoyltransferase 8)
- PRKCSH (PRKCSH beta subunit of glucosidase II)
- GSK3B (glycogen synthase kinase 3 beta)
- UBB (ubiquitin B)
- GSK3A (glycogen synthase kinase 3 alpha)
- UBA52 (ubiquitin A-52 residue ribosomal protein fusion product 1)
- CANX (calnexin)
- PARP14 (poly(ADP-ribose) polymerase family member 14)
- ST3GAL3 (ST3 beta-galactoside alpha-2,3-sialyltransferase 3)
- PARP16 (poly(ADP-ribose) polymerase family member 16)
- DDOST (dolichyl-diphosphooligosaccharide--protein glycosyltransferase non-catalytic subunit)
- ST3GAL4 (ST3 beta-galactoside alpha-2,3-sialyltransferase 4)
- PRMT1 (protein arginine methyltransferase 1)
- MAGT1 (magnesium transporter 1)
- MGAT4C (MGAT4 family member C)
- MGAT5 (alpha-1,6-mannosylglycoprotein 6-beta-N-acetylglucosaminyltransferase)
- ZDHHC2 (zDHHC palmitoyltransferase 2)
- ST6GALNAC3 (ST6 N-acetylgalactosaminide alpha-2,6-sialyltransferase 3)
- MOGAT2 (monoacylglycerol O-acyltransferase 2)
- PARP10 (poly(ADP-ribose) polymerase family member 10)
- SRPK1 (SRSF protein kinase 1)
- ZDHHC3 (zDHHC palmitoyltransferase 3)
- RPN1 (ribophorin I)
- CSNK1A1 (casein kinase 1 alpha 1)
- TUSC3 (tumor suppressor candidate 3)
- RPN2 (ribophorin II)
- SRPK2 (SRSF protein kinase 2)
- ST6GALNAC4 (ST6 N-acetylgalactosaminide alpha-2,6-sialyltransferase 4)
- FUT8 (fucosyltransferase 8)
- DAD1 (defender against cell death 1)
- ST6GALNAC2 (ST6 N-acetylgalactosaminide alpha-2,6-sialyltransferase 2)
- MAN2A1 (mannosidase alpha class 2A member 1)
- STT3A (STT3 oligosaccharyltransferase complex catalytic subunit A)
- MOGAT1 (monoacylglycerol O-acyltransferase 1)
- UBE2I (ubiquitin conjugating enzyme E2 I)
- GANAB (glucosidase II alpha subunit)
- ZDHHC11 (zDHHC palmitoyltransferase 11)
- PARP4 (poly(ADP-ribose) polymerase family member 4)
- MAN1B1 (mannosidase alpha class 1B member 1)
- ST3GAL2 (ST3 beta-galactoside alpha-2,3-sialyltransferase 2)
- ZDHHC20 (zDHHC palmitoyltransferase 20)
- PARP6 (poly(ADP-ribose) polymerase family member 6)
- EDEM2 (ER degradation enhancing alpha-mannosidase like protein 2)
- RPS27A (ribosomal protein S27a)
- MGAT4A (alpha-1,3-mannosyl-glycoprotein 4-beta-N-acetylglucosaminyltransferase A)
- MOGS (mannosyl-oligosaccharide glucosidase)
- PARP9 (poly(ADP-ribose) polymerase family member 9)
- SUMO1 (small ubiquitin like modifier 1)
- ZDHHC9 (zDHHC palmitoyltransferase 9)
- UBC (ubiquitin C)
- MGAT4B (alpha-1,3-mannosyl-glycoprotein 4-beta-N-acetylglucosaminyltransferase B)
- PARP8 (poly(ADP-ribose) polymerase family member 8)
